Organism: Homo sapiens
Source: miEAA, GO Annotations indirect mature

microRNAs (67):
- hsa-let-7a-2-3p
- hsa-let-7g-3p
- hsa-miR-106a-3p
- hsa-miR-106b-5p
- hsa-miR-122-5p
- hsa-miR-124-3p
- hsa-miR-1255a
- hsa-miR-1255b-5p
- hsa-miR-1273h-5p
- hsa-miR-128-3p
- hsa-miR-142-3p
- hsa-miR-143-3p
- hsa-miR-143-5p
- hsa-miR-185-5p
- hsa-miR-1910-3p
- hsa-miR-2114-3p
- hsa-miR-215-3p
- hsa-miR-216a-3p
- hsa-miR-2467-3p
- hsa-miR-30b-3p
- hsa-miR-3135b
- hsa-miR-3177-5p
- hsa-miR-3192-5p
- hsa-miR-3197
- hsa-miR-3614-5p
- hsa-miR-3652
- hsa-miR-3664-5p
- hsa-miR-3681-3p
- hsa-miR-3689a-3p
- hsa-miR-3689b-3p
- hsa-miR-3689c
- hsa-miR-377-5p
- hsa-miR-4257
- hsa-miR-4280
- hsa-miR-4306
- hsa-miR-4430
- hsa-miR-4639-3p
- hsa-miR-4642
- hsa-miR-4684-3p
- hsa-miR-4719
- hsa-miR-4756-3p
- hsa-miR-4770
- hsa-miR-4797-5p
- hsa-miR-500b-3p
- hsa-miR-504-3p
- hsa-miR-511-5p
- hsa-miR-548an
- hsa-miR-5582-5p
- hsa-miR-562
- hsa-miR-5693
- hsa-miR-5698
- hsa-miR-6086
- hsa-miR-6088
- hsa-miR-6499-3p
- hsa-miR-6500-3p
- hsa-miR-6511a-5p
- hsa-miR-6736-3p
- hsa-miR-6765-5p
- hsa-miR-6773-3p
- hsa-miR-6779-5p
- hsa-miR-6780a-5p
- hsa-miR-6787-3p
- hsa-miR-6794-3p
- hsa-miR-6823-3p
- hsa-miR-6830-3p
- hsa-miR-6879-3p
- hsa-miR-7851-3p

microRNA set: response to hydroxyurea (GO:0072710)
